Organism: Homo sapiens
Source: Harmonizome dataset HMDB Metabolites of Enzymes
Set type: metabolite
Association: protein-metabolite associations by manual literature curation
Measurement: association by literature curation

Genes (34):
APOA1, APOA4, APOA5, APOB, APOC3, APOE, CD36, CEL, CES1, CETP, CPT1A, CPT1B, CPT2, DGAT1, DGAT2, LIPA, LIPC, LIPE, LIPF, LIPG, LPL, MGLL, MOGAT1, MOGAT2, MOGAT3,
MTTP, P4HB, PLB1, PNLIP, PNLIPRP1, PNLIPRP2, PNPLA3, PNPLA4, SLC27A1

Set: TG(14:0/20:5(5Z,8Z,11Z,14Z,17Z)/22:5(7Z,10Z,13Z,16Z,19Z))
Link: http://www.hmdb.ca/metabolites/HMDB42868
